GO term: deadenylation-independent decapping of nuclear-transcribed mRNA
Species: Nakaseomyces glabratus CBS 138
Database: Gene Ontology annotations
Description: Cleavage of the 5'-cap of a nuclear-transcribed mRNA that is independent of poly(A) tail shortening.
Identifier: GO:0031087
Synonyms: deadenylylation-independent decapping
Parent terms: is a mRNA methylguanosine-cap decapping; part of nuclear-transcribed mRNA catabolic process, deadenylation-independent decay
Aspect: biological process
Evidence codes: IEA electronic annotation

Genes annotated directly (2):
- EPA14b (EPA14b): acts upstream of or within, IEA
- EPA14a (EPA14a): acts upstream of or within, IEA
